Phenotype: absent acrosome
Species: Mus musculus
Database: Mouse Genome Informatics, Mammalian Phenotype annotations of single-gene genotypes
Description: mature spermatozoa lack the cap-like structure at the anterior end of the sperm head that produces enzymes needed for egg penetration
Identifier: MP:0008839
Synonyms: absent acrosomal granule; absent acrosomal vesicle
Parent terms: is a abnormal acrosome morphology

Genes whose perturbation gives this phenotype (20):
- Sgms1 (sphingomyelin synthase 1): Sgms1<Gt(E201D11)Wrst>/Sgms1<Gt(E201D11)Wrst> PMID:27788151
- Vps13b (vacuolar protein sorting 13B): Vps13b<tm1.2Ics>/Vps13b<tm1.2Ics> PMID:31218450
- Tmf1 (TATA element modulatory factor 1): Tmf1<tm1Unir>/Tmf1<tm1Unir> PMID:20691678
- Rxrb (retinoid X receptor beta): Rxrb<tm1Ipc>/Rxrb<tm1Ipc> PMID:8557197
- Brd7 (bromodomain containing 7): Brd7<tm1.2Ligy>/Brd7<tm1.2Ligy> PMID:26878912
- Zpbp (zona pellucida binding protein): Zpbp<tm1Zuk>/Zpbp<tm1Zuk> PMID:17664285
- Pdcl2 (phosducin-like 2): Pdcl2<em1Ncvc>/Pdcl2<em1Ncvc> PMID:36278277
- Mkrn2 (makorin, ring finger protein, 2): Mkrn2<tm1.1Bhj>/Mkrn2<tm1.1Bhj> PMID:28008940
- Golga2 (golgin A2): Golga2<tm1.2Baos>/Golga2<tm1.2Baos> PMID:28055014
- Best1 (bestrophin 1): Best1<tm1Web>/Best1<tm1Web> PMID:25941382
- Agfg1 (ArfGAP with FG repeats 1): Agfg1<tm1Jvd>/Agfg1<tm1Jvd> PMID:11711676
- Cep72 (centrosomal protein 72): Cep72<em1Lmgg>/Cep72<em1Lmgg> PMID:36277211
- Tbc1d20 (TBC1 domain family, member 20): Tbc1d20<bs>/Tbc1d20<bs> PMID:3955134; Tbc1d20<bs>/Tbc1d20<bs> PMID:24239381
- Ccdc62 (coiled-coil domain containing 62): Ccdc62<repro29>/Ccdc62<repro29> PMID:28339613
- Gopc (golgi associated PDZ and coiled-coil motif containing): Gopc<tm1.1Tno>/Gopc<tm1.1Tno> PMID:12149515
- AU040320 (expressed sequence AU040320): AU040320<tm1b(EUCOMM)Wtsi>/AU040320<tm1b(EUCOMM)Wtsi> PMID:29991750
- Slc9a8 (solute carrier family 9 (sodium/hydrogen exchanger), member 8): Slc9a8<tm1d(KOMP)Wtsi>/Slc9a8<tm1d(KOMP)Wtsi> PMID:28476888
- Cfap65 (cilia and flagella associated protein 65): Cfap65<em1Yqt>/Cfap65<em1Yqt> PMID:34231842
- Slc72a1 (solute carrier family 71 member 1): Mfsd14a<tm1Coll>/Mfsd14a<tm1Coll> PMID:27107036
- Fads2 (fatty acid desaturase 2): Fads2<tm1Mtna>/Fads2<tm1Mtna> PMID:21653892
